regulation of mesenchymal stem cell differentiation
Danio rerio, Gene Ontology annotations

Any process that modulates the frequency, rate or extent of mesenchymal stem cell differentiation.

Identifier: GO:2000739
Parent terms: is a regulation of stem cell differentiation
Regulates: regulates mesenchymal stem cell differentiation
Aspect: biological process
Evidence codes: IMP mutant phenotype

Genes annotated directly (1):
- pum2 (pumilio RNA-binding family member 2): acts upstream of or within, IMP PMID:31595981
